# GTPase activity

Organism: Canis lupus familiaris
Source: Gene Ontology annotations
Aspect: molecular function
Evidence codes: IBA biological aspect of ancestor; IEA electronic annotation; ISS sequence or structural similarity

Catalysis of the reaction: GTP + H2O = GDP + H+ + phosphate.

Genes annotated directly (1):
- SRP54 (signal recognition particle 54): contributes to, ISS; IBA; IEA | enables, IEA; ISS

Genes annotated directly: enables, IEA (152):
GTPBP6, RAP1B, MX1, A0A8I3NMY3, ARF1, RHOBTB3, EHD2, RAB3C, RHOF, ARL10, ARL8B, A0A8I3P0E9, ARHGAP35, RAB39A, GBP6, RAB36, ZNG1, A0A8I3RQM8, EHD4, GUF1, LOC478702, DAP3, RAB7B, A0A8I3MID6, TRIM23,
GTPBP8, GNAS, ARL8A, MFHAS1, ARL4C, GNAI1, ARF3, ARL5B, ARL15, TUBB4B, ARF4, EIF2S3, AGAP3, A0A8I3S5R0, A0A8I3RXC9, A0A8I3NYI0, DNM1, RAB34, RAB9B, ARL5A, RHOBTB2, LOC119868749, RRAD, TUBB1, NRAS,
ARL3, RASL10B, EIF5B, NLRP10, NKIRAS1, EEF1A2, RND3, TBCC, A0A8I3MLB8, GNA14, NKIRAS2, A0A8I3RWX1, A0A8I3MR04, RAB4A, SRPRB, TUBB4A, TUBA1B, TUBB3, A0A8I3NFE9, ARL14, DAPK1, GNA15, DRG1, DRG2, GNL3L,
TUBB6, GTPBP3, RABL6, RAB11B, A0A8I3Q353, GTPBP2, LOC119881794, RAB27B, LOC100686813, RAB3D, RRAS2, MTIF2, RHOB, ARL9, HBS1L, MMUT, ARL4D, RRAS, A0A5F4D9K4, RAB15, A0A8I3N6G5, A0A8I3RXA0, GNAZ, ARHGDIB, RASL10A,
EHD3, EEFSEC, ATL3, RAB3B, GTPBP1, GNAL, RASL11A, ARL13B, RERGL, RAB1B, ARL6, GNAO1, ARF6, A0A8I3QVG2, GNAT1, RHEBL1, RAB40C, ARL5C, A0A8I3MMI3, LRRK2, ARL4A, ARF5, GNA12, GNA13, RASD2,
ARL16, REM1, GNL2, ARL2, ENTPD7, LOC610578, RASD1, A0A8I3P7K0, TUBB, RAB32, LRRK1, GEM, RAB5B, RAB2B, ARL1, A0A8I3PUS0, RASL11B, GNAT2, A0A8I3QHJ7, A0A8I3P743, RAB8B, RHOT1, GNAI3, GNAT3, ARL17A,
EHD1, RHEB

Genes annotated directly: enables, IBA; IEA (18):
- A0A8I3N0G2
- BMS1 (BMS1 ribosome biogenesis factor)
- GIMAP7 (GTPase, IMAP family member 7)
- GPN2 (GPN-loop GTPase 2)
- GPN3 (GPN-loop GTPase 3)
- GTPBP4 (GTP binding protein 4)
- IFGGB2 (interferon-inducible GTPase 1-like)
- IFGGC1 (interferon-inducible GTPase 1-like)
- LOC100684769 (immunity-related GTPase family M protein 1)
- LOC481472 (T-cell-specific guanine nucleotide triphosphate-binding protein 2-like)
- LOC610048 (pre-rRNA-processing protein TSR1 homolog)
- MTG1 (mitochondrial ribosome associated GTPase 1)
- NUGGC (nuclear GTPase, germinal center associated)
- RNF112 (ring finger protein 112)
- RRAGA (Ras related GTP binding A)
- RRAGB (Ras related GTP binding B)
- RRAGC (Ras related GTP binding C)
- RRAGD (Ras related GTP binding D)

Genes annotated directly: enables, IEA; IBA (123):
- RND1 (Rho family GTPase 1)
- A0A8I3N4J8
- RHOD (ras homolog family member D)
- A0A8I3NKE3
- SRPRA (SRP receptor subunit alpha)
- A0A8I3RW40
- RAB30 (RAB30, member RAS oncogene family)
- DNAJC27 (DnaJ heat shock protein family (Hsp40) member C27)
- RAB40B (RAB40B, member RAS oncogene family)
- A0A8I3PVA5
- LOC475707 (GPN-loop GTPase 1)
- MFN1 (mitofusin 1)
- RAB28 (RAB28, member RAS oncogene family)
- LOC119881797 (GPN-loop GTPase 1-like)
- EFL1 (elongation factor like GTPase 1)
- RAB20 (RAB20, member RAS oncogene family)
- A0A8I3RT44
- RABL2B (RAB, member of RAS oncogene family like 2B)
- DIRAS2 (DIRAS family GTPase 2)
- RAB14 (RAB14, member RAS oncogene family)
- ARFRP1 (ADP ribosylation factor related protein 1)
- RAB39B (RAB39B, member RAS oncogene family)
- LOC119867725 (GTP-binding nuclear protein Ran-like)
- RHOU (ras homolog family member U)
- RAP2C (RAP2C, member of RAS oncogene family)
- A0A8I3MSW0
- RERG (RAS like estrogen regulated growth inhibitor)
- RAB6A (RAB6A, member RAS oncogene family)
- RND2 (Rho family GTPase 2)
- HRAS (HRas proto-oncogene, GTPase)
- A0A8I3N2W0
- RALA (RAS like proto-oncogene A)
- SAR1A (secretion associated Ras related GTPase 1A)
- RAB33A (RAB33A, member RAS oncogene family)
- LOC119868890 (dynamin-1-like protein)
- RHOV (ras homolog family member V)
- A0A8I3P645
- RIT2 (Ras like without CAAX 2)
- KRAS (KRAS proto-oncogene, GTPase)
- LOC119866666 (ras-related protein Rab-28-like)
- ATL1 (atlastin GTPase 1)
- RAB6B (RAB6B, member RAS oncogene family)
- RAP2B (RAP2B, member of RAS oncogene family)
- RAP2A (RAP2A, member of RAS oncogene family)
- A0A8I3PIT2
- A0A8I3MSJ0
- RHOQ (ras homolog family member Q)
- LOC100683203 (ras-related protein Rab-2A-like)
- A0A8I3NK50
- RAB31 (RAB31, member RAS oncogene family)
- RAB26 (RAB26, member RAS oncogene family)
- EFTUD2 (elongation factor Tu GTP binding domain containing 2)
- A0A8I3RWV2
- A0A8I3S0I8
- RAB42 (RAB42, member RAS oncogene family)
- MFN2 (mitofusin 2)
- A0A8I3P5T9
- RHOH (ras homolog family member H)
- LOC119866928 (cell division control protein 42 homolog)
- RAB43 (RAB43, member RAS oncogene family)
- CRACR2A (calcium release activated channel regulator 2A)
- RAB24 (RAB24, member RAS oncogene family)
- RAB38 (RAB38, member RAS oncogene family)
- RAB19 (RAB19, member RAS oncogene family)
- RHOJ (ras homolog family member J)
- A0A8I3S0N5
- A0A8I3MIA6
- LOC102153873 (putative elongation factor 1-alpha-like 3)
- RHOBTB1 (Rho related BTB domain containing 1)
- DNM1L (dynamin 1 like)
- RASEF (RAS and EF-hand domain containing)
- MX2 (MX dynamin like GTPase 2)
- GBP1 (guanylate binding protein 1)
- CPLANE2 (ciliogenesis and planar polarity effector complex subunit 2)
- MRAS (muscle RAS oncogene homolog)
- RAB17 (RAB17, member RAS oncogene family)
- LSG1 (large 60S subunit nuclear export GTPase 1)
- RALB (RAS like proto-oncogene B)
- IFT27 (intraflagellar transport 27)
- AGAP2 (ArfGAP with GTPase domain, ankyrin repeat and PH domain 2)
- A0A8I3Q5I0
- EEF1A1 (eukaryotic translation elongation factor 1 alpha 1)
- ATL2 (atlastin GTPase 2)
- A0A8I3S634
- LOC100686869 (ras-related protein Rab-13-like)
- EEF2 (eukaryotic translation elongation factor 2)
- RHOG (ras homolog family member G)
- A0A8I3MJN9
- DIRAS1 (DIRAS family GTPase 1)
- DNM3 (dynamin 3)
- GNL1 (G protein nucleolar 1)
- LOC403934 (cell division cycle 42)
- RAP1A (RAP1A, member of RAS oncogene family)
- A0A8I3MXE7
- RAC3 (Rac family small GTPase 3)
- RAB35 (RAB35, member RAS oncogene family)
- RAB18 (RAB18, member RAS oncogene family)
- GSPT1 (G1 to S phase transition 1)
- GTPBP10 (GTP binding protein 10)
- ERAS (ES cell expressed Ras)
- RAC2 (Rac family small GTPase 2)
- RAB29 (RAB29, member RAS oncogene family)
- QTRT1 (queuine tRNA-ribosyltransferase catalytic subunit 1)
- RHOC (ras homolog family member C)
- GFM2 (GTP dependent ribosome recycling factor mitochondrial 2)
- RAB3A (RAB3A, member RAS oncogene family)
- A0A8I3NW77
- GFM1 (G elongation factor mitochondrial 1)
- SAR1B (secretion associated Ras related GTPase 1B)
- A0A8I3MDL1
- MTG2 (mitochondrial ribosome associated GTPase 2)
- GSPT2 (G1 to S phase transition 2)
- RAB37 (RAB37, member RAS oncogene family)
- AGAP1 (ArfGAP with GTPase domain, ankyrin repeat and PH domain 1)
- A0A8I3P5Y4
- RHOG2 (RHOG family member 2)
- MMAA (metabolism of cobalamin associated A)
- RAB33B (RAB33B, member RAS oncogene family)
- RIT1 (Ras like without CAAX 1)
- RAB44 (RAB44, member RAS oncogene family)
- RAB23 (RAB23, member RAS oncogene family)
- LOC487375 (elongation factor 1-alpha 1-like)
- OPA1 (OPA1 mitochondrial dynamin like GTPase)

Genes annotated directly: enables, IBA (14):
- GIMAP1 (GTPase, IMAP family member 1)
- GIMAP2 (GTPase, IMAP family member 2)
- GIMAP4 (GTPase, IMAP family member 4)
- GIMAP5
- GIMAP6 (GTPase, IMAP family member 6)
- GIMAP8 (GTPase, IMAP family member 8)
- GIMD1 (GIMAP family P-loop NTPase domain containing 1)
- IFT22 (intraflagellar transport 22)
- LOC119868838 (septin-2)
- SEPTIN1 (septin 1)
- SEPTIN10 (septin 10)
- SEPTIN12 (septin 12)
- SEPTIN14 (septin 14)
- SEPTIN7 (septin 7)

Genes annotated directly: enables, IEA; IBA; ISS (5):
- RAB25 (RAB25, member RAS oncogene family)
- RAB1A (RAB1A, member RAS oncogene family)
- RAB12 (RAB12, member RAS oncogene family)
- RAN (RAN, member RAS oncogene family)
- RAC1 (Rac family small GTPase 1)

Genes annotated directly: enables, IEA; ISS (10):
GNA11, GNAI2, GNAQ, RAB10, RAB21, RAB2A, RAB7A, RAB8A, RAB9A, TUFM

Genes annotated directly: enables, IEA; ISS; IBA (9):
RAB4B, RHOA, CDC42, RAB13, RAB5A, RAB5C, RAB11A, RAB27A, RAB22A

Further genes annotated to more specific terms (12):
A0A8I3PWP4, A0A8I3QD34, A0A8I3RYN2, ADRB3, GNG11, GNG14, GNG2, GNG3, GNG8, GNGT1, GNGT2, LOC119877015

Identifier: GO:0003924
Parent terms: is a ribonucleoside triphosphate phosphatase activity
Child terms with annotated genes: G protein activity (135); GTPase-dependent fusogenic activity (2)
